Structure: P6.ppa
Species: Caenorhabditis elegans
Database: WormBase anatomy annotations
Description: cell, anterior daughter of P6.pp
Identifier: WBbt:0006991
Parent terms: is a post-embryonic cell

Genes expressed here (36):
- alx-1 (Apoptosis-linked gene 2-interacting protein X 1): WBPaper00026869
- apx-1 (Anterior pharynx in excess protein 1;Delta-like protein;EGF-like domain-containing protein): WBPaper00006450
- cdf-1 (Cation diffusion facilitator family protein 1;Zinc transporter 1): WBPaper00005255
- cki-2 (Cyclin-dependent kinase inhibitor domain-containing protein): WBPaper00034720
- cwn-2 (Protein Wnt-2): WBPaper00028436
- dab-1 (PID domain-containing protein): uncertain, WBPaper00006219
- daf-12 (Nuclear hormone receptor HR3;Nuclear hormone receptor family member daf-12): WBPaper00004181
- ddb-1 (DNA damage-binding protein 1): WBPaper00028868
- dre-1 (F-box domain-containing protein;F-box protein dre-1): WBPaper00029151
- dsl-1 (Delta-like protein dsl-1): WBPaper00006450
- ect-2 (Protein ECT2): WBPaper00026774
- egl-17 (uncharacterized protein): WBPaper00005841; WBPaper00006348
- egl-18 (Putative transcription factor egl-18): WBPaper00005609; WBPaper00006429
- egl-20 (Protein Wnt): WBPaper00028436
- eor-1 (C2H2-type domain-containing protein;Zinc finger protein): WBPaper00005344
- eor-2 (EOR-2): WBPaper00005344
- eps-8 (SAM domain-containing protein;SH3 domain-containing protein): WBPaper00027626
- gon-4 (GON-4-like protein): uncertain, WBPaper00004450
- hst-2 (Heparan sulfate 2-O-sulfotransferase hst-2): WBPaper00024916
- lag-2 (Protein lag-2): WBPaper00006450; WBPaper00038408
- let-765 (Protein strawberry notch homolog): WBPaper00036029
- lin-17 (Frizzled-4): WBPaper00002543
- lin-25 (Protein lin-25): WBPaper00003330
- lin-36 (Protein lin-36): WBPaper00003632
- mir-84 (ncRNA): WBPaper00025025
- mom-2 (Protein mom-2): WBPaper00028436
- pig-1 (Maternal embryonic leucine zipper kinase): uncertain, WBPaper00027680
- plx-1 (Sema domain-containing protein): WBPaper00005257; WBPaper00025240
- pry-1 (Axin-like protein pry-1): uncertain, WBPaper00005278
- sel-2 (Putative neurobeachin homolog): WBPaper00028987 | uncertain, WBPaper00005281
- sel-8 (Protein lag-3): uncertain, WBPaper00004207
- smp-1 (Sema domain-containing protein;Semaphorin-1A): WBPaper00025240
- sur-2 (Mediator of RNA polymerase II transcription subunit 23): WBPaper00002286
- syg-2 (Nephrin;Synaptogenesis protein syg-2): WBPaper00006489
- vang-1 (Vang-like protein): WBPaper00032129
- ZK795.3 (Brix domain-containing protein ZK795.3): WBPaper00025169
